# decreased hypoxanthine DNA N-glycosylase activity

Organism: Schizosaccharomyces pombe
Source: PomBase single-locus phenotype annotations

A molecular function phenotype in which the observed rate of hypoxanthine DNA N-glycosylase activity is decreased.

Genes whose perturbation gives this phenotype (1):
- thp1 (uracil DNA N-glycosylase Thp1): thp1-I289P (amino_acid_mutation, Not assayed or wild type, Enzyme assay data) PMID:18789404; thp1-L157I (amino_acid_mutation, Not assayed or wild type, Enzyme assay data) PMID:18789404; thp1-S163A (amino_acid_mutation, Not assayed or wild type, Enzyme assay data) PMID:18789404; 2 more

Identifier: FYPO:0004280
Synonyms: reduced hypoxanthine DNA N-glycosylase activity
Parent terms: is a decreased catalytic activity; is a abnormal hypoxanthine DNA N-glycosylase activity
